# glycerophosphodiester phosphodiesterase activity

Organism: Rattus norvegicus
Source: Gene Ontology annotations
Aspect: molecular function
Evidence codes: IBA biological aspect of ancestor; IEA electronic annotation; ISO sequence orthology; ISS sequence or structural similarity

Catalysis of the reaction: a glycerophosphodiester + H2O = an alcohol + sn-glycerol 3-phosphate.

Genes annotated directly (6):
- Enpp6 (ectonucleotide pyrophosphatase/phosphodiesterase 6): enables, IBA; IEA; ISO
- Gde1 (glycerophosphodiester phosphodiesterase 1): enables, ISS; IBA; ISO
- Gdpd2 (glycerophosphodiester phosphodiesterase domain containing 2): enables, IBA; IEA
- Gdpd3 (glycerophosphodiester phosphodiesterase domain containing 3): enables, IEA
- Gdpd4 (glycerophosphodiester phosphodiesterase domain containing 4): enables, IEA
- Gdpd5 (glycerophosphodiester phosphodiesterase domain containing 5): enables, IBA; IEA

Identifier: GO:0008889
Parent terms: is a phosphoric diester hydrolase activity
